Phenotype: Splenic cyst
Species: Homo sapiens
Database: Human Phenotype Ontology gene annotations
Description: A closed sac located in the spleen.
Identifier: HP:0030423
Synonyms: Cyst on spleen
Parent terms: is a Abnormal spleen morphology

Genes with this phenotype in their diseases (3):
- ESAM (endothelial cell adhesion molecule): neurodevelopmental disorder with intracranial hemorrhage, seizures, and spasticity (OMIM:620371, 1/1)
- GLIS3 (GLIS family zinc finger 3): neonatal diabetes mellitus with congenital hypothyroidism (OMIM:610199, occasional)
- TRPV6 (transient receptor potential cation channel subfamily V member 6): hyperparathyroidism, transient neonatal (OMIM:618188, 1/6)
